# PLK4

Organism: Homo sapiens
Source: miEAA, miRTarBase mature

microRNAs (2):
hsa-miR-215-5p, hsa-miR-192-5p
